Organism: Canis lupus familiaris
Source: Gene Ontology annotations
Aspect: biological process
Evidence codes: IBA biological aspect of ancestor; IEA electronic annotation

Genes annotated directly (1):
- LRPPRC (leucine rich pentatricopeptide repeat containing): involved in, IBA; IEA

Genes annotated directly: involved in, IEA (6):
- MTG2
- MTG1
- NSUN3 (NOP2/Sun RNA methyltransferase 3)
- SHMT2 (serine hydroxymethyltransferase 2)
- ALKBH1 (alkB homolog 1, histone H2A dioxygenase)
- TACO1 (translational activator of cytochrome c oxidase I)

Further genes annotated to more specific terms (10):
FASTKD3, MALSU1, NFAT5, RCC1L, RMND1, RPUSD3, RPUSD4, SLC6A6, TRMT10C, TRUB2

GO term: regulation of mitochondrial translation
Any process that modulates the frequency, rate or extent of the chemical reactions and pathways resulting in the formation of proteins by the translation of mRNA in a mitochondrion.
Identifier: GO:0070129
Synonyms: regulation of mitochondrial protein anabolism; regulation of mitochondrial protein biosynthesis; regulation of mitochondrial protein formation; regulation of mitochondrial protein synthesis
Parent terms: is a regulation of translation; is a regulation of mitochondrial gene expression
Regulates: regulates mitochondrial translation
Child terms with annotated genes: negative regulation of mitochondrial translation (1); positive regulation of mitochondrial translation (10)
